Gene set: phenytoin
Species: Homo sapiens
Database: Harmonizome dataset GeneRIF Biological Term Annotations
Description: A imidazolidine-2,4-dione that consists of hydantoin bearing two phenyl substituents at position 5. (Chemical Entities of Biological Interest Ontology, CHEBI_8107)
Set type: biological term
Association: gene-biological term associations from literature-supported statements describing functions of genes
Measurement: association by literature curation

Genes (12):
APOE TP53 ABCB1 CYP2C9 HLA-B MTHFR VKORC1 VDR CYP2C19 NAT2 EPHX1 HRAS
